# 11 pairs of ribs

Organism: Homo sapiens
Source: DisGeNET, all sources
Class: Finding

Score 0.1 to 0.3 (20):
RERE, ATR, BMP2, FLNB, GABRD, GPX4, LBR, RPS19, SKI, SNRPB, SOX2, SOX9, KCNAB2, KYNU, HAAO, CPAP, TBC1D24, PRDM16, B3GALT6, RNU4ATAC

UMLS: C1839731
